Compound: GW708893X
Species: Homo sapiens
Database: Probes & Drugs

Targets (15):
- MAPK14 (mitogen-activated protein kinase 14): biochemical pActivity 6.61
- CDK17 (cyclin dependent kinase 17): inhibitor; biochemical pActivity 5.67
- NQO1 (NAD(P)H quinone dehydrogenase 1): inhibitor; biochemical pActivity 6.14
- VDAC3 (voltage dependent anion channel 3): inhibitor; biochemical pActivity 5.74
- MAP2K2 (mitogen-activated protein kinase kinase 2): inhibitor; biochemical pActivity 5.9
- MAPKAPK2 (MAPK activated protein kinase 2): inhibitor; biochemical pActivity 5.86
- NNT (nicotinamide nucleotide transhydrogenase): inhibitor; biochemical pActivity 5.75
- AGK (acylglycerol kinase): inhibitor; biochemical pActivity 5.74
- PRKAG2 (protein kinase AMP-activated non-catalytic subunit gamma 2): inhibitor; biochemical pActivity 5.8
- PIP4K2C (phosphatidylinositol-5-phosphate 4-kinase type 2 gamma): inhibitor; biochemical pActivity 5.65
- AKT1 (AKT serine/threonine kinase 1): inhibitor; biochemical pActivity 5.62
- CLK4 (CDC like kinase 4): inhibitor; biochemical pActivity 5.87
- MAP2K1 (mitogen-activated protein kinase kinase 1): inhibitor; biochemical pActivity 5.79
- TNIK (TRAF2 and NCK interacting kinase): inhibitor; biochemical pActivity 5.71
- AKT2 (AKT serine/threonine kinase 2): inhibitor; biochemical pActivity 5.91
